Organism: Homo sapiens
Source: Enrichr library Virus-Host PPI P-HIPSTer 2020
Set type: human proteins that interact, or are predicted to interact, with a virus or viral protein
Resource: http://phipster.org/

Genes (31):
- ELAVL1 (ELAV like RNA binding protein 1)
- SFN (stratifin)
- STAT1 (signal transducer and activator of transcription 1)
- YWHAB (tyrosine 3-monooxygenase/tryptophan 5-monooxygenase activation protein beta)
- YWHAE (tyrosine 3-monooxygenase/tryptophan 5-monooxygenase activation protein epsilon)
- YWHAQ (tyrosine 3-monooxygenase/tryptophan 5-monooxygenase activation protein theta)
- LYN (LYN proto-oncogene, Src family tyrosine kinase)
- ABL1 (ABL proto-oncogene 1, non-receptor tyrosine kinase)
- YWHAH (tyrosine 3-monooxygenase/tryptophan 5-monooxygenase activation protein eta)
- GRB2 (growth factor receptor bound protein 2)
- TERF2 (telomeric repeat binding factor 2)
- ESR1 (estrogen receptor 1)
- RBL2 (RB transcriptional corepressor like 2)
- TRIM28 (tripartite motif containing 28)
- RB1 (RB transcriptional corepressor 1)
- VCP (valosin containing protein)
- ATM (ATM serine/threonine kinase)
- ITGA4 (integrin subunit alpha 4)
- TAP2 (transporter 2, ATP binding cassette subfamily B member)
- YWHAZ (tyrosine 3-monooxygenase/tryptophan 5-monooxygenase activation protein zeta)
- STAT3 (signal transducer and activator of transcription 3)
- TERF1 (telomeric repeat binding factor 1)
- FYN (FYN proto-oncogene, Src family tyrosine kinase)
- YWHAG (tyrosine 3-monooxygenase/tryptophan 5-monooxygenase activation protein gamma)
- CRK (CRK proto-oncogene, adaptor protein)
- BRCA1 (BRCA1 DNA repair associated)
- SHC1 (SHC adaptor protein 1)
- VCAM1 (vascular cell adhesion molecule 1)
- NPM1 (nucleophosmin 1)
- SRC (SRC proto-oncogene, non-receptor tyrosine kinase)
- TK1 (thymidine kinase 1)

Set: Human papillomavirus type 6 E1 (gene: E1)
